Hydronephrosis
Homo sapiens, Comparative Toxicogenomics Database

Identifier: MESH:D006869

Marker or mechanism genes (5):
- EGR1 (early growth response 1): PMID 25015655
- IDH2 (isocitrate dehydrogenase (NADP(+)) 2): PMID 27469509
- PTGER1 (prostaglandin E receptor 1): PMID 30641090
- PTGES (prostaglandin E synthase): PMID 22430074, 25015655
- PTGS2 (prostaglandin-endoperoxide synthase 2): PMID 22430074
